GO term: negative regulation of neurotransmitter secretion
Species: Caenorhabditis elegans
Database: Gene Ontology annotations
Description: Any process that stops, prevents, or reduces the frequency, rate or extent of the regulated release of a neurotransmitter.
Identifier: GO:0046929
Synonyms: down regulation of neurotransmitter secretion; down-regulation of neurotransmitter secretion; downregulation of neurotransmitter secretion
Parent terms: is a regulation of neurotransmitter secretion; is a negative regulation of neurotransmitter transport; is a negative regulation of secretion by cell
Regulates: negatively regulates neurotransmitter secretion
Aspect: biological process
Evidence codes: IMP mutant phenotype

Genes annotated directly (2):
- nlg-1 (Carboxylesterase type B domain-containing protein;Neuroligin-1): involved in, IMP PMID:22859820
- pag-3 (Zinc finger protein GFI1 homolog pag-3): involved in, IMP PMID:19343207
